Organism: Mus musculus
Source: MSigDB 2026.2.Mm, GO biological process

Members (7):
- Cul5 (cullin 5)
- Gdf15 (growth differentiation factor 15)
- Ghr (growth hormone receptor)
- Jak2 (Janus kinase 2)
- Leprot (leptin receptor overlapping transcript)
- Rnf7 (ring finger protein 7)
- Socs2 (suppressor of cytokine signaling 2)

Gene set: GOBP_NEGATIVE_REGULATION_OF_GROWTH_HORMONE_RECEPTOR_SIGNALING_PATHWAY
negative regulation of growth hormone receptor signaling pathway
Exact source: GO:0060400
